Organism: Mus musculus
Source: Gene Ontology annotations
Aspect: biological process
Evidence codes: IGI genetic interaction

Genes annotated directly (2):
- Nf1 (neurofibromin 1): acts upstream of or within, IGI with Pak1 PMID:25242307
- Pak1 (p21 (RAC1) activated kinase 1): acts upstream of or within, IGI with Nf1 PMID:25242307

Further genes annotated to more specific terms (8):
- Cntnap2 (contactin associated protein-like 2)
- D130043K22Rik (RIKEN cDNA D130043K22 gene)
- Foxp2 (forkhead box P2)
- Htt (huntingtin)
- Nrxn1 (neurexin I)
- Nrxn2 (neurexin II)
- Shank3 (SH3 and multiple ankyrin repeat domains 3)
- Stra6 (stimulated by retinoic acid gene 6)

GO term: observational learning
Learning that occurs through observing the behavior of others.
Identifier: GO:0098597
Parent terms: is a learning
Child terms with annotated genes: imitative learning (8)
